Transcription factor: Hoxa9 (homeobox A9)
Species: Mus musculus
Database: TransmiR v3, ChIP-seq

Level 1: binding at a predicted promoter (80):
mmu-let-7a-2, mmu-mir-100, mmu-mir-101c, mmu-mir-106a, mmu-mir-10a, mmu-mir-12196, mmu-mir-12201, mmu-mir-12202, mmu-mir-124-1, mmu-mir-124-2, mmu-mir-124b, mmu-mir-125b-1, mmu-mir-126a, mmu-mir-128-2, mmu-mir-130c, mmu-mir-17, mmu-mir-1893, mmu-mir-1894, mmu-mir-1895, mmu-mir-1897, mmu-mir-18a, mmu-mir-1927, mmu-mir-1951, mmu-mir-1956, mmu-mir-1962,
mmu-mir-19a, mmu-mir-19b-1, mmu-mir-20a, mmu-mir-219a-1, mmu-mir-219c, mmu-mir-21c, mmu-mir-26a-2, mmu-mir-3062, mmu-mir-3074-1, mmu-mir-3078, mmu-mir-3080, mmu-mir-3099, mmu-mir-30c-1, mmu-mir-30e, mmu-mir-3103, mmu-mir-3104, mmu-mir-340, mmu-mir-3473e, mmu-mir-3971, mmu-mir-5104b, mmu-mir-5119, mmu-mir-5129, mmu-mir-546, mmu-mir-5625, mmu-mir-6335,
mmu-mir-6394, mmu-mir-6406, mmu-mir-6411, mmu-mir-6419, mmu-mir-676, mmu-mir-6906, mmu-mir-6917, mmu-mir-6928, mmu-mir-6935, mmu-mir-6936, mmu-mir-6975, mmu-mir-6995, mmu-mir-7005, mmu-mir-7051, mmu-mir-706, mmu-mir-7079, mmu-mir-708, mmu-mir-7224, mmu-mir-7230, mmu-mir-7231, mmu-mir-760, mmu-mir-7655, mmu-mir-7666, mmu-mir-7689, mmu-mir-8094,
mmu-mir-8114, mmu-mir-873b, mmu-mir-879, mmu-mir-92a-1, mmu-mir-9b-2

Level 2: binding at a promoter supported by high-throughput data (29):
mmu-mir-6956, mmu-mir-5124a, mmu-mir-7089, mmu-mir-181a-2, mmu-mir-7042, mmu-mir-219b, mmu-mir-7070, mmu-mir-219a-2, mmu-mir-6931, mmu-mir-5133, mmu-mir-125b-2, mmu-mir-6930, mmu-mir-3572, mmu-mir-7006, mmu-mir-6946, mmu-mir-21a, mmu-mir-10b, mmu-mir-6402, mmu-let-7c-1, mmu-mir-181b-2, mmu-mir-721, mmu-mir-6916, mmu-mir-6987, mmu-mir-688, mmu-mir-99a,
mmu-mir-615, mmu-mir-1964, mmu-mir-137, mmu-mir-7668
